Relations of Homo sapiens HGF in curated interaction databases, through Pathway Commons

HGF interacts with ADAMTSL4 (IntAct/BioGRID) [PMID 25416956]; ARNT (BioGRID) [PMID 28205554]; BRCA1 (BioGRID) [PMID 25184681]; CCND2 (BioGRID) [PMID 28205554]; CD44 (IntAct) [PMID 22897854]; CDK4 (BioGRID) [PMID 28205554]; CDK6 (BioGRID) [PMID 28205554]; CDKN2A (BioGRID) [PMID 28205554]; CDKN2B (BioGRID) [PMID 28205554]; CLEC3B (BioGRID/HPRD) [PMID 12694198]; EPHA2 (BioGRID) [PMID 28205554]; ERBB2 (BioGRID) [PMID 28205554]; F11 (HPRD) [PMID 12372819]; FGFR4 (BioGRID) [PMID 28205554]; FKBP7 (IntAct/BioGRID) [PMID 26186194, 28514442, 33961781]; FN1 (IntAct/BioGRID/HPRD) [PMID 15717924, 25241761]; GLIS2 (BioGRID) [PMID 28205554]; GNL1 (IntAct) [PMID 11597998]; HGFAC (IntAct/DIP/HPRD) [PMID 8631970, 20004165]; HPN (HPRD) [PMID 15792801]; KBTBD6 (BioGRID) [PMID 33961781]; KBTBD7 (BioGRID) [PMID 33961781]; KLKB1 (HPRD) [PMID 12372819]; LATS2 (BioGRID) [PMID 28205554]; LCN2 (HPRD) [PMID 15637066].
HGF interacts with LRP6 (BioGRID) [PMID 33961781]; MAP2K5 (BioGRID) [PMID 28205554]; MAP2K6 (BioGRID) [PMID 28205554]; MDM4 (BioGRID) [PMID 28205554]; MEOX2 (IntAct/BioGRID) [PMID 25416956]; MET (BIND/IntAct/DIP/BioGRID/HPRD) [PMID 1655405, 1846706, 8380735, 15161915, 15167892, 16537482 and 7 more]; MYC (BioGRID) [PMID 28205554, 35013218]; NF2 (BioGRID) [PMID 28205554]; NOTCH1 (BioGRID) [PMID 33961781]; NRP1 (BIND) [PMID 15695515]; PDGFRA (BioGRID) [PMID 28205554]; PLAU (HPRD) [PMID 1334458]; PRKN (BioGRID) [PMID 35509820]; RAF1 (BioGRID) [PMID 28205554]; SDC1 (BioGRID/HPRD) [PMID 11830493]; SDC2 (BioGRID/HPRD) [PMID 8157651]; SORL1 (BioGRID) [PMID 33961781]; SRPX2 (IntAct) [PMID 22242148]; ST14 (HPRD) [PMID 12372819]; STK11 (BioGRID) [PMID 28205554]; TEAD2 (BioGRID) [PMID 28205554]; TRIM31 (BioGRID) [PMID 34650049]; VTN (HPRD) [PMID 15717924]; YWHAG (BioGRID) [PMID 28205554]; ZZEF1 (BioGRID) [PMID 33961781].
HGF is in a complex with MET (CORUM) [PMID 15161915].